# pas-7

Organism: Caenorhabditis elegans
Source: WormEnrichr library PPI Hubs BioGRID 2018
Set type: interaction partners of the named gene

Genes (14):
depd-5, lev-11, lin-46, lmn-1, nhr-6, pas-1, pas-6, pas-7, rpt-4, T07F8.4, T28C6.7, thum-1, tpst-2, Y42H9AR.1
